Organism: Homo sapiens
Source: CellMarker 2.0
Tissue: Bone marrow
Condition: normal

Marker genes (18):
- ALCAM (activated leukocyte cell adhesion molecule): reported as CD166; experiment (PMID 20446813)
- ANPEP (alanyl aminopeptidase, membrane): reported as CD13; experiment (PMID 17067679)
- APOE (apolipoprotein E): experiment (PMID 35260165)
- CD34 (CD34 molecule): experiment (PMID 20446813)
- CD3D (CD3 delta subunit of T-cell receptor complex): experiment (PMID 34349096)
- CD44 (CD44 molecule (IN blood group)): experiment (PMID 20446813)
- CXCL12 (C-X-C motif chemokine ligand 12): experiment (PMID 35260165)
- ENG (endoglin): experiment (PMID 17067679, 20446813, 28295901)
- ITGA1 (integrin subunit alpha 1): reported as CD49a; experiment (PMID 20446813)
- ITGB1 (integrin subunit beta 1): reported as CD29; experiment (PMID 20446813)
- JUNB (JunB proto-oncogene, AP-1 transcription factor subunit): experiment (PMID 35260165)
- MCAM (melanoma cell adhesion molecule): reported as CD146; experiment (PMID 20446813)
- MME (membrane metalloendopeptidase): reported as CD10; experiment (PMID 17067679)
- NGFR (nerve growth factor receptor): reported as CD271; experiment (PMID 26184166)
- NT5E (5'-nucleotidase ecto): reported as CD73; experiment (PMID 20446813, 28295901)
- PTPRC (protein tyrosine phosphatase receptor type C): reported as CD45; experiment (PMID 20446813)
- STRO-1: experiment (PMID 23935020)
- THY1 (Thy-1 cell surface antigen): reported as CD90; experiment (PMID 17067679, 20446813, 28295901)

Cell type: Stromal cell, Bone marrow
Cell Ontology: CL:0000499
Papers: VCAM-1-positive stromal cells from human bone marrow producing cytokines for B lineage progenitors and for plasma cells: SDF-1, flt3L, and BAFF. Molecular immunology 2006 (PMID 17067679) | A defined medium and substrate for expansion of human mesenchymal stromal cell progenitors that enriches for osteo- and chondrogenic precursors. Stem cells and development 2010 (PMID 20446813) | Myeloma plasma cells alter the bone marrow microenvironment by stimulating the proliferation of mesenchymal stromal cells. Haematologica 2013 (PMID 23935020) | Potential Effect of CD271 on Human Mesenchymal Stromal Cell Proliferation and Differentiation. International journal of molecular sciences 2015 (PMID 26184166) | High Aldehyde Dehydrogenase Activity Identifies a Subset of Human Mesenchymal Stromal Cells with Vascular Regenerative Potential. Stem cells (Dayton, Ohio) 2017 (PMID 28295901) | Dysregulated hematopoiesis in bone marrow marks severe COVID-59. Cell discovery 2021 (PMID 34349096) | Hematopoietic differentiation is characterized by a transient peak of entropy at a single-cell level. BMC biology 2022 (PMID 35260165)
